Organism: Homo sapiens
Source: Rat Genome Database disease ontology annotations
Evidence codes: IAGP association of genotype and phenotype; ISS sequence or structural similarity

Genes annotated directly (5):
- PTEN (phosphatase and tensin homolog): IAGP from ClinVar PMID:10866302
- RYR1 (ryanodine receptor 1): IAGP from ClinVar PMID:16199547
- LOC126862586: IAGP from ClinVar PMID:25741868
- COL1A1 (collagen type I alpha 1 chain): IAGP from ClinVar; IAGP from OMIM; IAGP from ClinVar PMID:10417276; 70 more
- COL1A2 (collagen type I alpha 2 chain): IAGP from ClinVar; IAGP from ClinVar PMID:10027910; IAGP from ClinVar PMID:10408781; 31 more

Disease: osteogenesis imperfecta type 1
An osteogenesis imperfecta that is characterized by bone fragility and blue sclerae and has material basis in dominantly inherited mutations in the COL1A1 gene on chromosome 17q21.33 or the COL1A2 gene on chromosome 7q21.3.
Identifier: DOID:0110334
Synonyms: OI1; OI type I; osteogenesis imperfecta, COL1A2-related; osteogenesis imperfecta tarda; osteogenesis imperfecta, type 1A; osteogenesis imperfecta type 1, mild
Parent terms: is a autosomal dominant disease; is a osteogenesis imperfecta; is a dentinogenesis imperfecta
